Organism: Xenopus tropicalis
Source: Gene Ontology annotations
Aspect: biological process
Evidence codes: IEA electronic annotation

Genes annotated directly (1):
- pck1 (phosphoenolpyruvate carboxykinase 1): acts upstream of or within, IEA

Further genes annotated to more specific terms (31):
aasdhppt acsf3 aldh1l1 aldh1l2 d2hgdh ddo dglucy dhfr dld fahd2a fh gad2 gls gls2 glud1 got1 got2 gpt haao kgd4 kmo kynu mdh1 mdh1b mdh2
mthfd1 mthfd1l nit2 pck2 qprt stag1

GO term: dicarboxylic acid metabolic process
The chemical reactions and pathways involving dicarboxylic acids, any organic acid containing two carboxyl (COOH) groups or anions (COO-).
Identifier: GO:0043648
Synonyms: dicarboxylate metabolic process; dicarboxylate metabolism; dicarboxylic acid metabolism
Parent terms: is a carboxylic acid metabolic process
Child terms with annotated genes: 2-oxoglutarate metabolic process (3); succinate metabolic process (1); fumarate metabolic process (1); oxaloacetate metabolic process (6); malate metabolic process (5); aspartate metabolic process (3); glutamate metabolic process (6); 10-formyltetrahydrofolate metabolic process (5); dicarboxylic acid catabolic process (7); dicarboxylic acid biosynthetic process (8); dihydrofolate metabolic process (1); folic acid metabolic process (2); quinolinate metabolic process (4)
